Gene list: MP_ABNORMAL_LEFT_SUBCLAVIAN_ARTERY_MORPHOLOGY
Species: Mus musculus
Database: MSigDB 2026.2.Mm, Mammalian Phenotype Ontology
Description: any structural anomaly of the artery that extends from the aortic arch to the left side of the body
Exact source: MP:0010488

Members (18):
- Qsox1 (quiescin Q6 sulfhydryl oxidase 1)
- Dnah11 (dynein, axonemal, heavy chain 11)
- Rere (arginine glutamic acid dipeptide (RE) repeats)
- 4933434E20Rik
- Chtop (chromatin target of PRMT1)
- Pdgfrb (platelet derived growth factor receptor, beta polypeptide)
- Dhx35 (DEAH-box helicase 35)
- Aldh1a2 (aldehyde dehydrogenase family 1, subfamily A2)
- Plxnd1 (plexin D1)
- Mgrn1 (mahogunin, ring finger 1)
- Rpgrip1l (Rpgrip1-like)
- Vangl2 (VANGL planar cell polarity 2)
- Amn (amnionless)
- Polb (polymerase (DNA directed), beta)
- Morc2a (microrchidia 2A)
- Tulp4 (TUB like protein 4)
- Ermp1 (endoplasmic reticulum metallopeptidase 1)
- Prdm1 (PR domain containing 1, with ZNF domain)
